# extrinsic apoptotic signaling pathway

Organism: Mus musculus
Source: miEAA, miRPathDB GO Biological process mature

microRNAs (2):
mmu-miR-503-5p mmu-miR-1a-3p
